Organism: Xenopus tropicalis
Source: Gene Ontology annotations
Aspect: biological process
Evidence codes: IBA biological aspect of ancestor

Genes annotated directly (1):
- rb1cc1 (RB1 inducible coiled-coil 1): involved in, IBA

GO term: ribophagy
The selective degradation of mature ribosomes by macroautophagy.
Identifier: GO:0034517
Parent terms: is a macroautophagy
